protein transport
Candida albicans SC5314, Gene Ontology annotations

The directed movement of proteins into, out of or within a cell, or between cells, by means of some agent such as a transporter or pore.

Identifier: GO:0015031
Parent terms: is a transport; is a intracellular protein localization; is a establishment of protein localization
Child terms with annotated genes: intracellular protein transport (182); protein secretion (18); endocytic hemoglobin import into cell (2); retrograde protein transport, ER to cytosol (2); Golgi to plasma membrane protein transport (11); ubiquitin-dependent endocytosis (7); protein transmembrane transport (40); microtubule-based protein transport (1); protein transport to mating projection actin fusion focus (1)
Aspect: biological process
Evidence codes: IBA biological aspect of ancestor; IEA electronic annotation; IMP mutant phenotype

Genes annotated directly (1):
- SEC61 (translocon subunit): acts upstream of or within, IMP PMID:15341916; IEA

Genes annotated directly: acts upstream of or within, IEA (16):
APL1 APL2 APL5 APS3 CAALFM_C107590CA CAALFM_C111800CA CAALFM_C306750WA CAALFM_CR02630CA CAALFM_CR05310WA GDI1 IST1 SEC62 SSH1 VPS17 VPS23 VPS35

Genes annotated directly: involved in, IBA (5):
- CAALFM_C502830WA (uncharacterized protein)
- CAALFM_CR02700WA (uncharacterized protein)
- SNX4 (Snx4p)
- VPS2 (ESCRT-III subunit protein)
- VPS24 (ESCRT-III subunit protein)

Further genes annotated to more specific terms (198):
APE2 APL4 APM1 APM4 ARF1 ARF2 ARF3 ARL1 ARL3 ATG9 BRO1 BUD7 CAALFM_C100320WA CAALFM_C100460WA CAALFM_C100660CA CAALFM_C102240WA CAALFM_C103400WA CAALFM_C105630CA CAALFM_C105660CA CAALFM_C107690CA CAALFM_C108110WA CAALFM_C109950CA CAALFM_C110420CA CAALFM_C201220WA CAALFM_C202000WA
CAALFM_C202410WA CAALFM_C202720WA CAALFM_C203410WA CAALFM_C204730WA CAALFM_C205220CA CAALFM_C205270WA CAALFM_C205290CA CAALFM_C205530CA CAALFM_C206620WA CAALFM_C209930WA CAALFM_C301720CA CAALFM_C302080WA CAALFM_C306440WA CAALFM_C400320CA CAALFM_C400410WA CAALFM_C402920WA CAALFM_C403560WA CAALFM_C403850WA CAALFM_C403930CA CAALFM_C404440WA CAALFM_C405180CA CAALFM_C405810WA CAALFM_C406650WA CAALFM_C406810CA CAALFM_C500150CA
CAALFM_C500350CA CAALFM_C501900CA CAALFM_C503550WA CAALFM_C504150CA CAALFM_C504960WA CAALFM_C505460CA CAALFM_C600240CA CAALFM_C600430CA CAALFM_C602020CA CAALFM_C602720CA CAALFM_C603180CA CAALFM_C603300CA CAALFM_C603520CA CAALFM_C700340CA CAALFM_C700790WA CAALFM_C701660CA CAALFM_C702630WA CAALFM_C704150WA CAALFM_CR01350CA CAALFM_CR01490CA CAALFM_CR02610CA CAALFM_CR03260WA CAALFM_CR03600CA CAALFM_CR03960CA CAALFM_CR05900WA
CAALFM_CR06520CA CAALFM_CR06850CA CAALFM_CR08330WA CAALFM_CR10020CA CDC48 CHC1 CLC1 CRM1 CSU57 CUP5 DJP1 ECM21 EMP24 ENT3 ERP5 ERV25 FMP28 GEA2 GGA2 GSP1 HSE1 KAP120 KAR2 KIC1 LKH1
MDJ2 MGE1 MON2 MTR10 MYO2 NMD5 NSP1 NTF2 NUP159 NUP188 NUP60 NUP82 NUP84 NUP85 PAM16 PAM17 PAM18 PDR6 PEP1 PEP12 PEP3 PEP7 PEP8 PEX1 PEX12
PEX13 PEX14 PEX19 PEX2 PEX3 PEX4 PEX5 PEX6 PEX7 PGA10 PGA63 PIKA PIKALPHA POM152 RBT5 RGD1 RIC1 RIM8 ROD1 RSP5 SAR1 SEC1 SEC13 SEC15 SEC18
SEC21 SEC23 SEC24 SEC26 SEC27 SEC34 SEC4 SEC9 SFH5 SNF7 SRP101 SRP54 SSO2 STU2 SYN8 SYS1 TIM17 TIM21 TIM23 TIM44 TIM50 TLG2 TOM20 TOM22 TOM40
TOM7 TOM70 UBC13 UBI4 USO1 VAM3 VPS1 VPS11 VPS15 VPS16 VPS20 VPS21 VPS22 VPS27 VPS28 VPS33 VPS36 VPS4 VPS41 VTI1 YPT1 YPT52 YPT53
